Organism: Mus musculus
Source: miEAA, GO Annotations indirect mature

microRNAs (56):
mmu-miR-495-3p, mmu-miR-210-3p, mmu-miR-34a-3p, mmu-miR-200c-3p, mmu-miR-466b-3p, mmu-miR-494-3p, mmu-miR-370-3p, mmu-miR-146a-3p, mmu-miR-17-5p, mmu-miR-425-5p, mmu-miR-410-3p, mmu-miR-126a-5p, mmu-miR-126a-3p, mmu-miR-21a-5p, mmu-miR-376c-3p, mmu-miR-20a-5p, mmu-miR-669o-3p, mmu-miR-466c-3p, mmu-miR-669a-3-3p, mmu-miR-338-3p, mmu-miR-3112-5p, mmu-miR-1199-5p, mmu-let-7b-5p, mmu-miR-146a-5p, mmu-miR-3095-3p,
mmu-miR-690, mmu-miR-200b-3p, mmu-miR-15a-5p, mmu-miR-344d-3p, mmu-miR-378a-3p, mmu-miR-139-5p, mmu-miR-380-3p, mmu-miR-340-5p, mmu-miR-1192, mmu-miR-344e-3p, mmu-miR-7b-5p, mmu-miR-92a-3p, mmu-miR-34c-5p, mmu-miR-34a-5p, mmu-miR-5098, mmu-miR-24-3p, mmu-miR-19a-3p, mmu-miR-146b-5p, mmu-miR-9-5p, mmu-miR-130a-3p, mmu-miR-1912-3p, mmu-miR-1a-3p, mmu-miR-758-3p, mmu-miR-669a-3p, mmu-miR-181a-5p,
mmu-miR-3069-3p, mmu-miR-19b-3p, mmu-miR-466p-3p, mmu-miR-362-5p, mmu-miR-144-3p, mmu-miR-297a-5p

microRNA set: vasculogenesis involved in coronary vascular morphogenesis (GO:0060979)
